# GOMF_1_PHOSPHATIDYLINOSITOL_3_KINASE_ACTIVITY

Organism: Mus musculus
Source: MSigDB 2026.2.Mm, GO molecular function

1-phosphatidylinositol-3-kinase activity

Members (10):
- Pik3cg (phosphatidylinositol-4,5-bisphosphate 3-kinase catalytic subunit gamma)
- Pik3c2a (phosphatidylinositol-4-phosphate 3-kinase catalytic subunit type 2 alpha)
- Pik3ca (phosphatidylinositol-4,5-bisphosphate 3-kinase catalytic subunit alpha)
- Pik3c2g (phosphatidylinositol-4-phosphate 3-kinase catalytic subunit type 2 gamma)
- Pik3c3 (phosphatidylinositol 3-kinase catalytic subunit type 3)
- Pik3c2b (phosphatidylinositol-4-phosphate 3-kinase catalytic subunit type 2 beta)
- Pik3cd (phosphatidylinositol-4,5-bisphosphate 3-kinase catalytic subunit delta)
- Pik3cb (phosphatidylinositol-4,5-bisphosphate 3-kinase catalytic subunit beta)
- Atm (ataxia telangiectasia mutated)
- Pik3r1 (phosphoinositide-3-kinase regulatory subunit 1)

Exact source: GO:0016303
